Organism: Homo sapiens
Source: MSigDB 2026.2.Hs, GO biological process

Members (9):
CDA DERA DHFR2 DTYMK GDA PNP TK1 TK2 XDH

Set: GOBP_2_DEOXYRIBONUCLEOSIDE_METABOLIC_PROCESS
2'-deoxyribonucleoside metabolic process
Exact source: GO:0009120
